Organism: Homo sapiens
Source: miEAA, NPInter precursor

microRNAs (3):
- hsa-mir-107
- hsa-mir-99a
- hsa-mir-99b

microRNA set: MUM1
